Organism: Homo sapiens
Source: miEAA, miRPathDB Reactome mature

microRNAs (8):
hsa-let-7b-5p, hsa-miR-4678, hsa-miR-331-3p, hsa-miR-550a-3p, hsa-miR-1915-5p, hsa-miR-200c-5p, hsa-miR-16-5p, hsa-miR-4308

microRNA set: RNA Polymerase III Transcription Initiation From Type 1 Promoter
